Organism: Homo sapiens
Source: miEAA, miRPathDB WikiPathways mature

microRNAs (1):
hsa-miR-3680-5p

microRNA set: Deregulation of Rab and Rab Effector Genes in Bladder Cancer
